Organism: Rattus norvegicus
Source: Alliance of Genome Resources disease annotations
Evidence codes: IEA electronic annotation

Associated genes (2):
- Rraga (Ras-related GTP binding A): implicated via orthology, IEA based on raga-1 (Cel)
- Rragb (Ras-related GTP binding B): implicated via orthology, IEA based on raga-1 (Cel)

Disease: ragopathy
A syndrome that has material basis in mutations in heterodimeric Ras-related small GTP-binding proteins (Rag-GTPases), which bind mTORC1 in an amino acid-dependent manner and serve as crucial regulators of its kinase activity towards various substrates.
Identifier: DOID:0061140
Parent terms: is a syndrome
